positive regulation of cardiac muscle cell contraction
Canis lupus familiaris, Gene Ontology annotations

Any process that activates or increases the frequency, rate or extent of cardiac muscle cell contraction.

Identifier: GO:0106134
Parent terms: is a regulation of cardiac muscle cell contraction; is a positive regulation of actin filament-based movement
Regulates: positively regulates cardiac muscle cell contraction
Aspect: biological process
Evidence codes: IEA electronic annotation; ISS sequence or structural similarity

Genes annotated directly (1):
- ADRB2 (adrenoceptor beta 2): involved in, IEA; ISS
